DYNC1I1
Homo sapiens, Harmonizome dataset Pathway Commons Protein-Protein Interactions

dynein, cytoplasmic 1, intermediate chain 1.  (NCBI Entrez Gene Database, 1780)

Link: http://www.ncbi.nlm.nih.gov/gene/1780
Set type: interacting protein
Association: protein-protein associations from low-throughput or high-throughput protein-protein interaction data
Measurement: association by data aggregation

Genes (168):
NUCLEOLIN, WDCP, TBC1D22B, PCLO, PABPC1, SRSF5, C8orf33, CCDC28A, INTS3, GLIPR2, NDEL1, NOC2L, HLA-DQB1, MSL3, POLB, DYNLT3, CDC42, SMN2, TRIM44, KANSL2, PIN1, DUX3, IQGAP1, DHX9, AURKA,
TERF1, IPPK, MYH1, CADM4, TMA7, RPS28, ASXL1, DNM2, HLA-DQA1, CTTN, RPS4X, TUBB, HYCC2, DCTN2, CCNB3, EIF1AY, CCNG1, CNOT8, CUL3, DCTN1, RPL30, WDR5, NOP16, ZW10, RABEPK,
TP53, TK1, NR4A1, UBD, SLAIN2, STAU1, ROCK2, VCY, SACK1D, HMGN3, NCBP3, EPB41L4A, EHHADH, NAGK, GCC1, RPL22, PDAP1, KAT7, KLC3, FAM110A, SUPT16H, FOS, MAPT, HLA-DPB1, SERTAD1,
MAPKAPK3, UBC, BICD1, FGF12, RPL29, TTLL7, EMILIN1, PPARG, PAFAH1B1, RPL28, CSNK2A2, KDM4D, DNAJC8, AMMECR1L, SRSF9, IFRD2, HRAS, GSK3B, RAD51AP1, MAP2, TUBA1A, DDX55, SMAD2, DYNC1H1, ANAPC15,
NOL7, RPL39L, TUBB1, ACTB, KLF3, DEXI, PPP2R3B, HLA-DRB3, VRK1, HLA-DQB2, SRP19, BICD2, HLA-DRB5, MCC, NUDT21, HMGB2, DYNLL2, TAOK1, NOPCHAP1, TMEM252, GARIN6, ANXA7, RPL23A, PSMD4, RUNDC3B,
CALU, CDKN1A, DYNLT1, HLA-DRB1, HNRNPU, INA, HLA-DQA2, MAPKAPK5, DYNC1LI1, TUBB3, KCNA5, HLA-DRB4, RPS6, GRB7, CLIP4, ELOF1, RAC1, CYREN, PRR15, SPACA9, SPANXN4, DYNLRB1, OTUD6B, RPL6, EBAG9,
UBE2S, HLA-DRA, ECPAS, C1orf35, PIN4, DENND6B, SART3, SPC24, FBP1, DYNLL1, SPRR4, ZNF239, FMR1, RAP1GAP, DRAP1, RCC1, HLA-DPA1, RPLP0
